alpha-1,4-glucan glucosyltransferase (UDP-glucose donor) activity
Escherichia coli K-12, Gene Ontology annotations

Catalysis of the reaction: [(1->4)-alpha-D-glucosyl](n) + UDP-alpha-D-glucose = [(1->4)-alpha-D-glucosyl](n+1) + H+ + UDP.

Identifier: GO:0004373
Synonyms: glycogen (starch) synthetase activity; glyucogen (starch) synthase activity
Parent terms: is a alpha-1,4-glucan glucosyltransferase (NDP-glucose donor) activity; is a UDP-glucosyltransferase activity
Aspect: molecular function
Evidence codes: IEA electronic annotation

Genes annotated directly (1):
- glgA (glycogen synthase): enables, IEA
